Increased Satellite Cell Number MP:0000730
Mus musculus, Enrichr library MGI Mammalian Phenotype Level 4 2024

Set type: genes associated with a phenotype
Resource: http://www.informatics.jax.org/

Genes (9):
Sox15, Dmd, Trim32, Myod1, Cav2, Dusp6, Fgf6, Synm, Gjd4
